Organism: Canis lupus familiaris
Source: Gene Ontology annotations
Aspect: molecular function
Evidence codes: IBA biological aspect of ancestor; IEA electronic annotation

Genes annotated directly (4):
- CPVL: enables, IEA
- CTSA (cathepsin A): enables, IEA; IBA
- PRCP (prolylcarboxypeptidase): enables, IEA
- SCPEP1: enables, IEA; IBA

GO term: serine-type carboxypeptidase activity
Catalysis of the hydrolysis of a single C-terminal amino acid residue from the C-terminus of a polypeptide chain by a catalytic mechanism that involves a catalytic triad consisting of a serine nucleophile that is activated by a proton relay involving an acidic residue (e.g. aspartate or glutamate) and a basic residue (usually histidine).
Identifier: GO:0004185
Synonyms: serine carboxypeptidase activity
Parent terms: is a carboxypeptidase activity; is a serine-type exopeptidase activity
